GO term: single-stranded DNA 3'-5' DNA exonuclease activity
Species: Mus musculus
Database: Gene Ontology annotations
Description: Catalysis of the sequential cleavage of mononucleotides from a free 3' terminus of a single-stranded DNA molecule.
Identifier: GO:0008310
Synonyms: single-stranded DNA 3'-5' exodeoxyribonuclease activity
Parent terms: is a 3'-5'-DNA exonuclease activity; is a single-stranded DNA exodeoxyribonuclease activity
Aspect: molecular function
Evidence codes: IBA biological aspect of ancestor; IDA direct assay; IEA electronic annotation; ISO sequence orthology; ISS sequence or structural similarity

Genes annotated directly (6):
- Exd2 (exonuclease 3'-5' domain containing 2): enables, IEA; ISS; IBA; ISO
- Tatdn3 (TatD DNase domain containing 3): enables, ISS; ISO
- Isg20 (interferon-stimulated protein): enables, ISO
- Meiob (meiosis specific with OB domains): enables, IDA PMID:24240703; IBA
- Pole (polymerase (DNA directed), epsilon): enables, IBA
- Polg (polymerase (DNA directed), gamma): enables, ISS; IBA; ISO
